Organism: Gallus gallus
Source: Gene Ontology annotations
Aspect: biological process
Evidence codes: IEA electronic annotation

Genes annotated directly (1):
- SLC1A4 (solute carrier family 1 member 4): involved in, IEA

GO term: hydroxyproline transport
The directed movement of hydroxyproline into, out of or within a cell, or between cells, by means of some agent such as a transporter or pore.
Identifier: GO:0034589
Synonyms: 4-hydroxyproline transport
Parent terms: is a amino acid transport; is a carboxylic acid transport; is a modified amino acid transport
